trimethylaminuria
Danio rerio, Alliance of Genome Resources disease annotations

An inherited metabolic disorder characterized by the inability to break down trimethylamine and has material basis in homozygous or compound heterozygous mutation in the gene encoding flavin-containing monooxygenase-3 on chromosome 1q24.

Identifier: DOID:0080361
Synonyms: fish malodor syndrome; fish odor syndrome; FMO3-related disorder; FMO3-RELATED DISORDERS; stale fish syndrome; TMAU
Parent terms: is a autosomal recessive disease; is a inherited metabolic disorder
Evidence codes: IEA electronic annotation

Associated genes (3):
- si:dkey-239i20.2 (si:dkey-239i20.2): implicated via orthology, IEA based on FMO3 (Hsa)
- si:dkey-239i20.4 (si:dkey-239i20.4): implicated via orthology, IEA based on FMO3 (Hsa)
- fmo5 (flavin containing dimethylaniline monoxygenase 5): implicated via orthology, IEA based on FMO3 (Hsa)
